Organism: Sus scrofa
Source: Gene Ontology annotations
Aspect: biological process
Evidence codes: IBA biological aspect of ancestor; IEA electronic annotation

Genes annotated directly: involved in, IEA (4):
- FUT1 (fucosyltransferase 1 (H blood group))
- FUT9 (fucosyltransferase 9)
- MGAT2 (alpha-1,6-mannosyl-glycoprotein 2-beta-N-acetylglucosaminyltransferase)
- ST3GAL2 (ST3 beta-galactoside alpha-2,3-sialyltransferase 2)

Genes annotated directly: involved in, IBA (5):
- A0A8D1QC55
- B3GALNT1 (beta-1,3-N-acetylgalactosaminyltransferase 1)
- B3GALT1 (beta-1,3-galactosyltransferase 1)
- MPDU1 (mannose-P-dolichol utilization defect 1)
- ST6GALNAC1 (ST6 N-acetylgalactosaminide alpha-2,6-sialyltransferase 1)

Further genes annotated to more specific terms (1):
- LALBA (lactalbumin alpha)

GO term: oligosaccharide biosynthetic process
The chemical reactions and pathways resulting in the formation of oligosaccharides, molecules with between two and (about) 20 monosaccharide residues connected by glycosidic linkages.
Identifier: GO:0009312
Synonyms: oligosaccharide anabolism; oligosaccharide biosynthesis; oligosaccharide formation; oligosaccharide synthesis
Parent terms: is a oligosaccharide metabolic process; is a carbohydrate biosynthetic process
Child terms with annotated genes: disaccharide biosynthetic process (1)
